ceh-19 (Homeobox protein ceh-19) (part 1 of 4)
Caenorhabditis elegans, TF2DNA, genes with a predicted binding site upstream

Predicted targets (9678):
F53C3.4, H12I13.2, F35H10.6, AC3.12, nspg-9, dmd-5, cox-15, C06B8.7, srt-48, mltn-2, Y41C4A.21, T12B5.14, lig-4, F38B7.3, cbp-1, C34B2.3, K07F5.14, sru-13, zfh-2, lipl-3, 21ur-12337, F57B1.8, fbxa-166, srw-101, ZC504.1,
F56A4.11, nhr-25, srlf-18, pas-7, pmp-5, cyp-29A3, F55G1.7, kqt-2, glct-2, ceh-75, AH6.17, F41G4.8, F17A9.5, C45G9.4, oac-52, ife-2, ZK792.5, K12H4.7, rpsa-1, F08D12.4, C34D4.3, ZC477.10, set-32, tyra-3, stl-1,
B0252.3, T21E8.6, rei-1, T16G12.8, cyp-34A10, K12C11.1, sra-21, lam-1, C29F9.8, pid-5, clec-88, T16G12.1, cit-1.1, C08F8.2, F02C9.2, nssp-14, srx-95, frpr-2, oig-2, M04C3.1, F58H1.5, ttc-17, molo-1, Y73B6BL.23, Y110A2AL.10,
F56F11.4, che-14, B0336.7, nhr-61, comp-1, C06G4.4, C55A6.3, srr-10, str-183, F46C5.2, Y6B3B.1, sri-18, str-136, xpo-7, Y57G7A.5, 6R55.2, F10C2.7, K08D10.10, F40A3.7, cpsf-4, F58E1.13, srg-8, T26H8.4, bath-38, C27D6.11,
lin-1, atm-1, lgc-12, slc-30A5, Y46H3C.5, srbc-43, F22G12.4, lpin-1, W02H3.3, imp-2, rei-2, srlf-12, usp-3, ctsa-3.1, B0457.4, C33G3.5, F46B3.8, nprl-2, W04C9.6, C16D9.4, C33E10.1, C25D7.16, ssu-2, H31G24.1, nsph-3.1,
F57G9.7, clec-261, ZK1240.2, R08C7.8, srh-266, tgt-1, Y54G2A.40, srz-91, bbln-1, T28F3.8, C34E10.9, F55F8.7, C38D9.8, clc-10, C02B8.1, srab-13, cox-19, srd-5, H14N18.4, vps-34, M04G7.2, C14C11.1, mfsd-6, let-858, W05H9.4,
pot-1, thn-4, Y4C6B.2, gtnt-1, mab-23, Y48A6C.8, F56D3.1, M01D7.1, gst-9, bltp-3B, dmd-10, W08F4.3, pqn-76, ZK285.2, T08D10.3, srv-22, sec-10, F38A1.11, T22C8.1, plp-2, linc-1, vha-7, cwp-5, anmt-3, C52E2.3,
srg-55, D1014.2, F57A10.2, Y57A10A.5, Y43F8B.15, evl-14, mrpl-35, cbs-1, W05E10.5, rict-1, srx-7, C24H12.7, Y71G12A.4, T26C12.1, mthf-1, srm-5, samt-1, F17A2.13, sru-24, kcc-1, pam-1, K06A9.3, fbxa-50, F42H10.2, mpst-1,
ttr-19, F25B5.6, aptf-4, fzo-1, F53C3.3, gbh-1, oac-46, ZC13.10, copd-1, C18C4.5, ddx-10, sol-1, rack-1, fbxc-8, sup-10, T22D1.3, F59F5.3, Y110A7A.9, dph-5, spin-4, T24D3.2, F48G7.13, ins-15, bmk-1, srw-94,
srz-1, arp-1, Y65B4A.9, F45E4.18, hus-1, F08B6.1, ivns-1, Y108F1.5, itr-1, ptp-1, K02B9.3, dnc-1, Y54C5A.1, pigb-1, cct-2, F17A9.4, gcy-14, srv-15, F46A8.7, cdl-1, spin-2, nep-21, C26E1.1, Y106G6D.6, elof-1,
kin-15, C40H1.2, asp-7, srh-140, tmem-131, dnj-8, nlp-78, fbxa-4, mob-4, Y51H4A.1, C02B4.3, ttr-53, clec-122, C26D10.6, comt-2, pgph-3, F46G10.1, H43E16.1, clec-48, F45E4.5, Y50D7A.11, T25D10.1, Y44A6D.3, hpo-19, D1046.2,
C14A6.6, dbd-15, C55B7.11, eef-1B.1, Y37F4.3, rab-10, srz-83, zip-2, W02B12.13, sri-69, F10E9.3, try-9, end-3, cat-2, F45H10.5, R02E12.5, scav-2, ptc-3, F47B8.14, pfd-1, F26F12.2, R13D11.3, W06G6.20, rbg-3, F53E10.5,
nnt-1, Y43D4A.3, T04A11.2, ndus-8, F41H10.4, R09H10.3, mam-7, str-263, srh-10, glb-5, C17H1.2, C33A12.19, F34H10.1, mjl-1, mrps-10, K11D12.7, jun-1, gcy-21, gphr-2, M163.7, asna-1, famh-161, F36H12.15, ncs-5, ztf-8,
dpf-4, F42A9.3, spsb-1, fars-2, nspb-9, srsx-14, K09C8.9, F35C5.3, ckb-2, T07C4.12, zim-2, str-149, F34H10.5, F22D6.9, pgm-3, npr-1, cin-4, F10G2.7, fipr-19, kqt-3, F52E10.4, spp-20, srlf-17, Y82E9BL.5, C14A4.13,
uev-3, B0250.7, acox-1.2, C34H4.2, Y46E12A.2, rom-4, srz-3, C29F7.1, sgt-1, Y105C5B.11, F07G11.7, K11H12.5, T11F9.22, helq-1, cogc-5, Y54E2A.8, lin-45, C24A3.4, ZK809.5, nssp-73, C04G6.11, F39E9.6, C49C3.6, clec-64, F26E4.2,
nas-30, cest-24, R03H10.4, F22G12.3, R04A9.6, F39F10.2, mbd-2, srh-57, spig-18, R07E3.1, C06A5.10, dml-1, srx-5, T20B12.4, K03D3.14, F53B1.3, F14H3.12, lbp-7, F26A1.6, maco-1, C10A4.2, Y6G8.16, srw-60, F48A11.2, C38H2.3,
dlc-1, ric-19, cep-1, emc-1, fbxa-41, ndub-5, R05G9.5, C05E4.7, nfki-1, sqst-4, srw-118, wnk-1, sru-35, parg-2, K03A11.1, T22E5.7, oac-60, clec-210, Y66D12A.30, Y26D4A.5, nssp-76, srw-34, F40H6.5, kreg-1, srz-67,
dagl-2, C29F4.3, lsm-5, srj-33, C13B7.6, mex-5, K07D4.4, paml-2, W06A7.2, sld-2, hrg-9, ram-2, myrf-2, F21C10.11, taf-6.1, ain-1, clec-36, T25F10.1, C15H11.11, Y39A1A.16, Y48G9A.11, F44F4.10, H25K10.1, pqn-41, lmtr-3,
nhr-186, C47G2.4, irld-67, str-48, F54E2.1, fbxb-105, F17H10.1, mec-5, dcar-1, F52C6.4, srbc-68, F02E9.10, str-86, flap-1, C49D10.7, F27E5.8, W02B8.1, F56D6.11, F38H4.6, F35H12.5, dcap-2, str-252, nath-10, F18E9.3, F58F9.9,
C33D9.6, dnc-3, npp-3, C56G2.5, math-35, F22D6.8, Y116A8C.24, snt-2, T04G9.6, C01A2.4, aco-2, ZK1225.2, rpl-21, fcho-1, Y10G11A.90, famh-136, C01G10.7, K05C4.3, mihp-1, cip-2A, usp-4, hrg-13, C14B9.2, ndub-2, acly-2,
F20D6.6, K09E2.2, F54G2.2, sysm-1, F25G6.9, stim-1, nhr-201, srsx-29, F28C1.1, M142.5, D2030.11, viln-1, T07F8.1, F47B3.6, C40C9.4, hst-1, T19B10.12, srt-8, F35F10.10, hrg-1, ftn-1, hex-3, exc-12, F29C12.6, lgc-4,
nssp-91, Y81G3A.4, inx-8, cisd-1, snf-10, elpc-3, pdr-1, his-53, cgt-1, str-74, F47E1.4, Y67D8B.1, F54C1.6, ceh-40, F54C4.4, str-71, K07A1.13, acs-13, F13H6.5, idi-1, clec-258, Y105C5B.1413, Y71G12B.22, F02D8.4, ces-1,
spig-17, ZK632.10, otpl-8, cutl-13, T10H9.8, C17G10.6, jac-1, nep-22, snpc-1.3, comt-5, srsx-7, flp-33, pold-1, sri-15, parg-1, trpp-11, rpa-4, T28D9.4, Y48G1C.7, K02B7.3, C43C3.4, Y4C6B.4, chd-1, R119.1, F36H1.3,
ceh-17, brf-1, syx-7, K02E11.9, T19E7.6, suca-1, nlt-1, F53G2.3, tag-335, clc-17, gmap-2, srlf-32, R144.13, ufd-1, syp-2, har-1, W08E12.9, T24A6.17, trd-1, maoc-1, C44F1.1, C52E4.7, rgs-6, C34C12.1, C50F4.8,
E04A4.3, Y37F4.8, ZC412.9, nhr-226, srh-128, ins-6, Y105C5B.15, lron-8, Y48G1C.6, sra-17, srw-111, Y34B4A.2, F16G10.3, Y73B6BL.22, nhx-8, abf-2, amt-4, T07D4.5, pink-1, srx-113, C30G4.7, W06A7.4, daf-36, ZK177.9, glc-4,
lhfp-4, ZK1251.3, srz-4, Y39B6A.27, cpsf-1, srw-132, F26C11.1, oac-11, asp-13, F54D11.4, C36B1.9, ZK1127.13, R160.10, C05C12.6, nlp-43, soc-1, cpna-4, F13H10.6, his-3, zip-5, F58F9.6, sra-36, clec-238, ZK783.3, F56H9.2,
F36D3.16, Y57G11A.5, her-1, C07D8.5, C26D10.4, mks-6, rpl-37A, F23H11.5, T02B11.9, nhr-172, ptr-25, R10F2.4, K08E7.8, F31A9.2, pana-1, klu-1, srh-28, nhr-96, clc-5, srh-210, rbm-7, nssp-66, vhl-1, ins-38, pas-2,
W07E11.1, kin-3, dnj-9, gpa-8, prp-21, Y49E10.10, C49C3.21, C12D5.10, ints-3, srsx-12, C15B12.9, C05D12.2, ZK1010.8, F37A4.4, M05B5.3, Y75B8A.19, F16B12.6, rsr-1, Y6G8.6, phf-30, F13B6.3, sid-3, abu-11, srh-111, Y48G1BM.7,
F40G9.5, pei-2, soc-3, F54D10.9, F42C5.5, F14H3.15, cand-1, acaa-2, eat-20, vrk-1, wdr-31, C09E7.7, gtnt-25, bub-3, C49C3.15, acox-1.3, fipr-2, lon-3, str-28, F32B4.8, gly-17, F41G4.7, D1069.3, W01D2.6, ctbp-1,
F52C9.3, egrh-1, pbo-4, F10G7.12, F28H1.5, Y38F2AR.10, F58E6.6, T25D3.4, T05D4.2, cka-1, F29B9.1, str-76, gen-1, cyp-33C8, smf-1, H06I04.5, smut-1, ttr-20, C05C10.8, dmsr-1, srbc-25, gtnt-5, F17C11.12, penr-1, C15B12.4,
acr-21, sre-9, F27E5.5, esyt-2, ent-4, C08G5.3, idpp-2, spi-1, cutl-16, F18E9.4, ari-2, sago-2, srg-23, F45D3.2, ceh-44, str-196, C08B11.9, nhr-180, ldh-1, catp-4, serr-1, unc-129, peli-1, unc-61, H02F09.3,
M04D8.4, srw-143, fbxa-80, T04C12.11, Y32G9A.12, C24H11.2, sra-9, W09G3.8, fbxb-93, Y11D7A.5, pph-6, pes-9, C16D2.3, nubp-1, F27D4.4, tac-1, nhr-90, irld-29, pes-5, W10D9.1, tyr-2, lron-15, Y45G12C.11, ZK1248.15, mpst-3,
K10G6.5, erp-44.2, C34F11.5, mttu-1, B0507.7, F43D2.3, zig-4, spin-1, lnkn-1, C45G9.9, srd-4, F53H2.3, bath-28, gcy-9, kbrl-1, spas-1, pals-37, Y71F9AL.7, frpr-16, T16H12.9, ZK84.4, pqn-22, C25G4.2, scl-19, C14A6.12,
Y51A2D.21, C01G10.1, pdhk-2, F38A6.5, R13H4.5, ril-2, Y6D1A.2, F41C3.2, Y39B6A.5, M199.134, npp-24, csa-1, tyr-4, Y38F1A.4, Y49F6C.7, mrps-21, cest-35.1, F56D5.6, R07B1.6, cerk-1, trap-4, glp-1, C15A11.7, wht-7, R11G1.1,
knl-2, C56C10.11, sto-5, Y48E1B.8, vha-14, catp-8, far-7, daao-1, nonu-1, T28C6.10, fbxb-114, C54G4.2, plpp-1.1, F22H10.6, phat-8, ifas-3, bop-1, irg-5, C56E6.9, K07E3.1, srz-14, B0273.115, fbxa-160, T07H6.4, H31G24.3,
nasp-1, F23D12.1, srx-85, lipl-6, C09D4.6, F54B11.8, fbxb-47, mrpl-13, Y26E6A.3, srw-145, cutl-1, mtig-1, mif-3, srbc-49, hot-1, E02H9.6, moc-2, cbs-2, F43G6.8, sra-28, bus-12, F19G12.3, mel-28, F53H2.1, F09E5.11,
spp-25, C08E3.13, F44E7.7, C38C3.3, F10E7.5, C54F6.17, C02B8.12, ints-8, M195.4, lips-7, nol-56, cutl-27, C45B2.6, ugt-19, M110.3, str-119, rga-9, rpb-9, T27A3.8, ivph-3, unc-84, F43C9.2, osta-1, hrpk-1, C35E7.2,
pnn-1, F44E5.2, pei-1, fbxc-43, C54E10.7, K04C1.5, B0507.6, srh-105, gla-3, K02F6.3, clec-208, lys-4, T24E12.10, sup-17, C44B11.1, F59A2.5, oac-43, gst-18, M02B1.4, F32H2.10, Y50D4A.4, slfl-5, srbc-7, C39E6.2, hda-11,
E02H9.7, droe-8, seb-2, coa-6, C25H3.1, W01C8.1, Y38F1A.1, clpr-1, C53A5.13, F38A5.6, C45H4.18, T07D10.1, F53F4.18, ehn-3, chts-1, cyp-25A3, ran-2, ugt-23, C24A3.9, zfp-1, C05B5.16, skr-19, nol-53, K11H3.2, ubh-3,
K12H6.2, dmd-9, C03B1.3, ZK262.4, B0348.1, cyp-14A4, clec-215, C13G5.2, ZK353.4, spig-5, dsh-1, alh-12, col-131, C33D3.3, T26C11.8, F42A10.5, R10E4.6, F15D4.6, tbh-1, fbxa-206, ets-7, ced-5, Y54F10BM.13, zyg-11, dvc-1,
B0393.5, C52E4.12, Y54G11A.3, F38C2.4, gtnt-23, decr-1.1, sro-1, abhd-14, F58G1.3, marc-2, F47B8.4, Y116F11B.14, F14D7.2, nas-27, unc-2, Y82E9BL.2, fbxa-135, C17F4.7, msp-38, fbxb-85, W02D3.4, str-130, ZK380.4, ugt-33, Y51H7C.1,
nhr-215, oac-26, srh-99, snb-7, F20E11.18, C05D11.1, clec-133, ZK697.3, F08F3.1, sul-1, adbp-1, npp-7, Y57G11C.23, uri-1, col-157, F46C5.7, ZC581.7, Y57A10A.31, tars-1, K09H9.8, C27D8.4, fcp-1, F37D6.4, C42C1.9, ZK418.13,
fbxa-128, ugt-11, sri-45, gfl-1, dhs-20, bicd-1, F55C9.15, sulp-1, del-9, dhs-31, cyp-29A2, T08A9.13, dib-1, ceh-93, T27A1.1, hlh-4, sri-65, ifa-4, clec-13, srx-117, F59B2.15, fbxa-63, ncx-6, pck-1, srw-119,
C26B9.1, intk-1, F16F9.1, W08F4.11, Y95B8A.6, C18H9.5, fbxb-14, F27D9.7, nlp-60, toe-2, T11F8.1, AH9.4, fbxa-111, skr-16, kin-20, K09E9.7, F31F4.1, F19B10.10, npr-41, cnx-1, F54F7.9, ipp-5, nhr-67, grl-21, Y39F10A.2,
txt-9, F53F1.3, cyp-34A7, arrd-11, F01G4.4, C30G12.2, Y37H2A.13, eat-5, ZK1307.7, ptr-11, pir-2, hnd-1, T26C11.2, cnc-6, snx-3, ndrr-1, F54F12.1, srh-139, exl-1, C01G6.4, clec-61, F09E5.7, axl-1, cacn-1, grl-11,
cpna-2, natb-1, ostb-1, F59H6.3, sre-30, C25F6.8, srh-51, col-92, C09F9.1, bpnt-1, F54D5.2, nyn-2, F20C5.5, fbxa-10, D2062.13, dhs-8, snb-5, W04G5.3, pigv-1, miro-2, T25B2.3, efl-1, H20J04.4, elo-9, unc-32,
ttr-31, cng-3, srbc-26, C23G10.1, melo-3, C15C6.2, pelo-1, B0284.3, math-45, Y119C1B.1, Y71H2AM.11, 21ur-14437, dbd-16, srw-122, F26F2.9, usp-33, ZK121.2, C18A3.3, T21B10.4, F23F12.13, H03E18.2, evl-18, sdz-24, ttr-43, T27E7.9,
gtnt-7, F23H11.7, sor-3, F48E8.8, fbxc-20, srz-62, F19F10.8, D2005.7, ncr-2, T23B12.6, spp-12, col-139, ugt-15, hlh-33, R05D3.9, D2023.6, vit-4, dhs-21, F48F5.6, clc-9, B0024.18, Y6G8.5, mask-1, gem-4, F21C10.4,
sre-55, srw-2, E03H12.4, F14H3.14, gpi-1, C50E3.5, C26H9A.3, mrpl-44, nhr-79, F58F9.8, clc-6, ceh-54, nhr-17, gcna-1, F54E2.5, 21ur-14945, skr-9, pif-1, Y94H6A.5, sph-1, R10E12.2, Y82E9BR.8, T05A7.6, T04F8.8, srx-56,
T28A8.6, atp-5, gldc-1, T28A8.3, ncx-5, acs-3, cyp-31A3, F25B3.4, srh-69, fbxa-2, Y49F6C.8, Y59A8B.8, H20J04.9, rgs-11, F57H12.5, zig-8, mkk-4, F25E5.2, gtnt-26, Y37D8A.3, lst-5, Y105C5A.1285, tag-244, Y55F3C.10, Y50D4A.5,
elo-5, C06G4.6, str-207, srh-291, nlp-89, Y38C1AA.6, K08C9.6, T10B9.14, F58D5.5, spe-15, F17C11.11, D1025.1, Y53H1B.4, lin-33, hrg-14, dpy-10, T24F1.4, usp-50, T08G5.7, clec-250, abu-2, F26H9.5, mrps-5, rfc-3, ZC239.17,
ZC190.4, sex-1, hal-2, snx-27, mrps-12, nhr-163, C25H3.16, T01D1.7, lgc-56, cdk-2, dmsr-9, C02F4.4, F20D6.5, ubc-23, T04G9.7, rpl-37.2, F07C4.10, W03G9.5, svh-11, H12I13.5, clec-92, R74.7, Y73B3A.21, Y54G2A.32, M162.5,
F40F8.4, B0496.2, smp-1, lin-13, H02F09.2, nspa-2, F55A11.8, F22H10.4, ceh-19, oac-19, ugt-8, egl-45, H01M10.2, phf-14, R05G9.3, vps-11, R10E4.3, blos-2, lag-1, Y73C8C.12, clec-184, dpm-1, F54D12.9, Y71A12C.2, dhs-5,
C55A1.11, ZC204.12, T24C4.5, aagr-4, srv-2, T19D12.10, dss-1, mec-17, hsd-1, Y64G10A.1, K02D10.8, srg-2, T02G6.1, Y38C9B.3, fbxa-51, tdc-1, tra-4, clec-150, C07H6.9, snn-1, Y47D7A.15, vha-3, fbxa-39, F55B11.2, eif-2Bgamma,
W08F4.13, rnf-121, smc-4, T23G5.2, F55C12.6, Y66D12A.13, Y54G2A.11, C10G8.3, acr-7, mes-6, Y50D4B.6, Y116A8C.33, ZK666.4, tbc-11, W03D8.1, K08D10.13, F55A3.7, T16H12.2, abt-6, Y45F3A.1, B0205.13, hda-10, F59D12.3, fbxa-210, F09C6.16,
F22E5.11, dur-1, tre-2, rpl-30, dpm-3, avr-15, F57B10.8, ape-1, smvt-1, tag-124, K03H1.11, dhs-6, fbxc-51, srbc-61, hum-10, skr-12, sra-23, lgc-53, cyn-7, B0416.10, ints-7, ZK643.6, smg-9, C14E2.1, F31F4.17,
Y50D4B.7, hda-4, oac-17, C24D10.9, fipr-15, scl-23, msp-63, pgl-1, nhr-250, F41E6.1, F08F8.9, irld-21, M176.4, ZK1248.19, ZK1098.9, bath-44, dpy-28, R06B10.1, C34F6.5, srbc-14, Y110A2AM.4, prx-6, F54A3.6, ech-1.2, micu-1,
str-79, rrf-1, gna-2, hlh-14, ule-1, str-236, dop-1, srab-25, C06G3.3, gid-7, R12C12.9, soc-2, F54B11.5, Y39A3B.7, R07C3.3, F09C6.14, ifc-2, C07B5.2, ubql-1, C40A11.2, pals-1, F14F9.6, Y66D12A.6, dock-11, C49H3.3,
anoh-2, F56F4.8, mbr-1, ztf-13, btb-6, mfsd-12, sra-8, sav-1, srx-53, cal-8, B0563.9, R12B2.8, D1086.8, Y8A9A.2, F35A5.5, ceh-5, ifas-1, C50H11.13, daf-15, spp-10, F10C1.1, T10C6.10, sra-39, irld-58, Y54G11A.4,
C27A7.3, mfsd-13.2, mlt-9, srh-215, srlf-1, arx-4, F55A11.4, kxd-1, Y37F4.1, pamn-1, lgc-38, nhr-68, K07C5.2, ZK84.2, gadr-6, spe-36, egas-4, Y53C12A.8, Y82E9BR.19, M02G9.4, cyp-33C6, K07B1.4, srlf-13, T09A5.4, Y57G11C.7,
ttr-54, dhs-2, wago-10, Y71F9B.15, srw-72, C28G1.6, clec-75, Y56A3A.7, gad-2, F56A8.3, T06C12.11, K07A1.4, mrpl-11, Y44A6C.1, cyp-33C9, C34E10.10, ncs-4, F58A4.2, F39B2.5, M163.8, nspf-1, srbc-77, F49C12.12, T04A8.7, Y92H12BR.3,
K01D12.5, K09A9.6, F46F11.11, T21D12.12, asb-2, sem-2, clec-216, F12A10.8, C46H11.3, K04H4.5, lips-5, chst-1, F37A4.1, oaz-1, math-4, copz-1, T16G12.7, swm-1, chk-1, F42G10.1, Y57G7A.2, xpb-1, K05C4.8, tbx-37, sun-1,
C18A3.11, twk-22, C14A4.7, ZK662.5, T02G6.6, ZK1055.2, nlp-10, rpl-26, mod-5, R06F6.8, C37A5.3, zif-1, C50B6.3, gbas-1, F40F12.9, txt-17, str-112, F41E6.5, acl-1, T28H11.8, nhr-69, egrh-3, Y69A2AR.28, VF13D12L.3, Y40C7B.3,
irld-52, grl-31, sre-40, col-118, F26F4.6, C34F11.8, mtp-18, C14A4.9, F19B2.5, set-11, F22D3.5, dsb-2, ZK1058.3, ZC302.3, F27C1.2, str-211, C06C6.7, Y47A7.2, lact-9, sri-36, T04A8.18, ubc-7, nhr-248, F22H10.2, srx-64,
nhr-269, sri-11, iscu-1, nssp-4, mel-46, suex-2, W07G4.7, frpr-18, C44C10.15, F56C3.10, rbr-2, srh-261, jmjd-3.2, chp-1, T10D4.7, F36A2.7, F37C12.21, apc-2, T22D1.18, F44A6.5, F46H6.5, T25D1.1, F49E12.7, lgc-49, C31E10.5,
F13A7.12, srb-8, clec-143, lin-3, T27A8.7, srm-4, F28D1.6, F15D4.5, C30G12.1, mtg-1, oac-4, F10D7.3, F35G12.5, C37E2.3, F54E12.2, Y73C8C.10, vha-8, lron-2, R10D12.10, cal-7, lin-26, sdz-1, tat-1, C35D10.12, W03B1.3,
fbxa-192, best-17, ptr-9, msp-53, F54D12.2, B0035.13, C39B5.2, srb-7, prx-12, let-70, T09E11.3, gar-1, C47E12.13, C44B12.6, osm-5, Y59A8B.25, F52F10.2, txt-3, F29A7.8, chil-28, fbxb-59, Y73B6A.6, F47D12.9, ulp-3, C34C6.9,
ttr-49, lys-5, meg-2, B0563.8, F53C3.6, srw-88, srw-30, Y45F10B.15, clec-209, let-23, otpl-2, srw-71, aagr-3, F28D9.4, srd-46, hum-6, T26E4.10, vbh-1, sre-14, ceh-31, F10D7.5, tyr-3, Y50D4C.5, cpna-1, irld-28,
F46H5.5, vkmt-1, pals-4, mlc-2, cnc-9, C13G3.1, Y75B12B.3, C08A9.3, tba-6, clec-129, E03H12.7, srv-21, nhr-277, ZK105.5, gsto-2, eme-1, dnj-5, Y23H5B.7, clec-197, C17C3.24, F19B10.3, Y35H6.3, W06G6.17, srr-5, lmp-1,
M02E1.1, lys-10, F35B12.10, Y50D4A.1, K01D12.8, fbxc-31, idpp-12, pdp-1, Y42A5A.3, T28A11.19, nssp-68, col-61, T23G4.2, hrde-1, F41E7.9, cyn-1, B0304.4, ubl-5, ZK673.11, clec-26, epg-4, pals-18, B0391.3, T07G12.2, wrt-7,
arrd-5, pms-2, F43C11.10, C18F10.2, chw-1, uig-1, msp-19, pho-4, btb-19, cyn-4, T02B11.6, B0554.7, F54H12.2, F10C2.5, srw-142, W01F3.2, fbxb-7, clec-194, Y50D4B.2, srx-63, Y34D9A.3, F53F4.7, C33D9.10, dnj-15, slfl-3,
ZC412.8, C34D10.1, plc-1, C23F12.4, T19H12.2, chil-7, ZK970.8, C45G9.12, chil-27, his-54, srz-90, ZK662.6, elks-1, math-20, frpr-15, F02E9.3, mbk-2, R04D3.4, T02C5.1, trk-1, C45G9.11, pes-2.2, srw-12, T09B4.4, CD4.5,
C05E11.3, srx-29, F33E11.3, clec-37, C25F9.5, ctns-1, smu-2, rpl-12, metl-18, twk-49, F33H12.7, sre-43, F10G8.9, nep-25, sru-44, dhcr-24, srt-70, R05C11.2, ceh-58, srg-32, R01H2.4, snu-13, fbxc-22, twk-11, AH9.6,
F37D6.3, C26D10.3, fbxc-38, rnh-1.3, best-11, btb-17, Y43F11A.4, tbx-39, F14F9.4, dsl-6, C36E8.6, B0205.12, C11G6.2, gtnt-13, dmsr-11, hpo-8, frg-1, W08E3.4, spp-9, msrp-3, T14G12.6, str-96, Y53F4A.2, cyp-35A3, kle-2,
lem-2, C16D9.8, sipa-1, Y76A2B.4, C16C8.9, K06H6.5, F07F6.2, W04H10.1, F14F8.9, C46C2.6, F31F4.11, btb-2, gpa-14, fbxa-171, C06A1.3, nlp-61, D2007.3, nlp-40, C17H11.1, phat-2, Y37E11AL.1, F58G6.3, F07C3.9, F37C4.5, cdc-26,
Y1A5A.1, ugt-41, fis-1, fbxa-157, F48F7.6, F01G12.6, F23D12.11, C16C4.17, srab-23, egl-44, gei-3, srw-55, cyn-15, gst-17, nlp-82, marc-5, C35C5.10, F44B9.10, col-149, T21C12.8, pqn-90, str-25, K09E3.4, clec-3, anr-11,
Y39A3B.1, his-47, srx-130, str-178, C53D6.7, R08C7.12, F43G6.17, srj-38, W06H8.2, srh-119, gid-8, C05D11.5, ergo-1, Y7A9A.1, acr-16, W05B10.3, nduf-2.2, bath-45, Y71A12B.15, Y43F8C.15, Y46G5A.7, uggt-1, szy-4, chca-1, daf-41,
ZC250.2, C44E4.5, col-114, toca-1, R105.1, prdm-14, leo-1, F48B9.3, Y38E10A.14, C17C3.9, F18A12.2, nhr-233, str-102, mex-6, lron-1, K04B12.2, K02G10.15, ceh-88, T16G1.6, R08E5.1, pps-1, C23F12.3, Y41D4A.4, twk-13, Y43F8C.16,
scl-10, rbx-2, Y71G12B.27, scl-9, srxa-5, col-183, rsp-7, Y82E9BR.6, srg-41, maa-1, marc-3, fbxa-104, ooc-5, T03F6.9, F11C1.1, col-108, W09D6.1, sec-61.B, D1086.7, W04D12.1, sto-4, Y62E10A.6, ada-2, F52H2.5, srw-56,
ate-1, C30G7.5, cdkr-3, 21ur-12508, C02F5.13, C10E2.5, fbxb-75, ifta-1, Y73C8C.8, dhhc-1, F49E10.2, col-150, E02H1.1, F20G2.1, F29C6.1, F13H10.1, C27B7.2, gln-1, coq-3, slc-25A32, srg-51, fat-2, pcbd-1, wrk-1, irg-6,
F22F7.2, emr-1, W05E10.2, F26F2.11, C09E9.1, srj-23, B0496.1, T02E1.8, H19J13.2, F13B6.2, insc-1, bath-47, ttr-12, math-3, pph-4.2, F21D5.7, C50H2.4, C48B4.12, pole-2, C53C11.5, ech-4, col-130, srd-75, ckb-4, srbc-42,
Y60A9.3, ZK616.3, ttr-13, wrt-4, scpl-1, F42G2.5, Y38H6C.21, srx-90, mdt-30, C31H2.3, F46C8.3, smr-1, pyp-1, C11D2.3, pho-11, gpa-3, acs-20, Y39F10A.3, Y68A4A.13, str-123, F10A3.12, srd-67, mrpl-47, F49C5.3, C06C6.8,
nekl-2, C15H9.2, K03B4.6, rpt-5, Y73B6A.3, npr-29, clc-18, C50E3.13, nol-16, B0432.9, T10B5.7, srlf-4, T02G5.3, bris-1, T28A11.2, hpo-15, metl-9, ssu-1, lgc-40, swt-6, T11G6.5, sri-31, F32G8.3, kcc-3, W10C6.2,
B0281.5, ptp-4A2, cyn-13, tag-51, srd-61, fbxa-211, poml-4, nlp-20, Y64G10A.10, F38E1.11, snr-5, F40G9.19, oac-23, str-57, sup-9, obr-1, pitr-5, C09G9.8, pkal-1, math-31, sma-3, C40H5.7, Y51H4A.22, lact-2, srw-19,
del-2, F20G2.5, C04C3.7, F20B6.5, Y77E11A.7, F17E9.2, T19C4.24, vit-1, F59A1.15, mlt-10, Y32B12B.8, fkh-2, R07B7.10, pmk-1, F16C3.2, T03F6.4, T25B9.4, cof-2, ZK1053.2, nssp-50, B0403.5, F48C1.6, C33G3.4, zmp-6, Y66D12A.7,
Y62H9A.14, C36B7.8, K12H4.3, nhr-121, srbc-78, lias-1, Y17G7B.17, mdt-18, gst-23, nhr-251, lgc-24, F11A5.6, nssp-80, oac-45, lir-3, pqn-57, lgc-25, nssp-23, T06C12.14, F42H11.1, T20B6.2, cyp-13A12, B0238.15, tin-13, Y52B11A.20,
mct-4, R102.4, clec-98, glb-32, R05A10.8, C01H6.4, dlc-5, Y17G9A.3, C29F5.5, fbxa-56, aman-3, M03F4.4, C46E10.1, tbcb-1, thn-5, K11E4.1, sfxn-1.5, mdss-1, twk-23, Y71G12B.17, spe-11, C06C3.3, F49E8.7, swt-2, srh-104,
C35A5.3, Y38H6C.23, srw-117, nssp-89, gnrr-6, cah-6, mrpl-21, fbxa-84, col-119, K10D2.8, kin-1, csn-2, F55D12.6, mboa-7, F44E2.10, ima-1, C02F5.3, F45E10.2, str-18, Y5H2B.3, C46C2.5, glrx-21, C39D10.8, spin-3, crp-1,
ccdc-12, irld-8, T05F1.8, F14D7.14, Y73B6BL.31, ssp-34, sre-8, F56D5.2, fbxl-5, nse-4, M01F1.4, T20H9.6, Y79H2A.12, F10E9.11, F53H4.6, F37A4.2, cct-4, T23F2.4, nspg-4, B0507.15, Y113G7B.11, grl-12, math-42, B0432.11, trpp-3,
chs-2, unc-120, F37C4.6, ceh-38, skr-3, sdz-38, srx-78, irld-57, R10D12.1, C04E12.10, F35C8.9, str-190, gex-5, K04A8.1, nhr-11, clec-124, glam-3, nhr-92, cdkl-1, abts-1, nep-5, E01G6.2, T26H5.11, ing-3, T27F6.10,
ZK1320.13, C18G1.1, F28A10.2, srg-46, F33E2.10, ucr-2.1, gpd-1, R04F11.5, F07E5.12, D2007.1, rpb-4, gpch-1, K01D12.15, pigq-1, F56D5.5, T20F5.4, C50F4.6, pqn-80, try-1, sre-1, fbxa-190, math-22, K08C7.7, R160.5, nhr-82,
F19D8.2, hlh-15, B0222.11, F19G12.10, mdt-19, cfim-1, F13E6.2, F56A4.3, srsx-28, ssq-1, try-4, Y77E11A.12, imb-2, exos-3, unc-85, srw-15, bus-8, pst-1, cyn-10, Y6E2A.7, C50E3.2, F35F10.14, tag-329, mpst-4, K10C3.5,
dhs-14, fbxc-37, pfs-2, F15E6.5, sel-13, Y59A8B.19, sulp-3, nsy-4, col-89, mstr-2, K04F10.7, M18.3, C13A2.11, R10E4.7, clec-50, twk-43, symk-1, C46C11.4, cyp-31A5, H41C03.2, K09C6.2, lntl-1, csc-1, gbf-1, acdh-7,
W02H5.12, Y69A2AR.23, vtip-1, sdz-30, K09A9.8, ptr-17, prel-1, srj-8, Y24D9B.1, T07F10.5, F15B9.11, srab-16, srw-84, clec-47, mcu-1, prp-40, nas-31, T19C4.5, pars-2, fbxc-39, spsb-2, nfya-1, C08E3.15, chil-25, czw-1,
rfth-1, F40E3.5, fbf-1, irld-24, math-49, jmjc-1, nep-10, arrd-25, gex-3, gst-2, nekl-1, unc-70, nspg-3, K09E4.1, fut-3, D1007.15, Y39G8B.10, Y45F10B.13, F46A8.8, K10C8.4, klp-10, Y9C9A.17, W04A4.3, Y113G7B.12, W01H2.2,
ZK783.6, ZC262.2, T28C6.7, K10D3.6, appg-1, prk-2, C44B7.5, C28F5.1, fbxa-106, str-250, C25G4.3, clec-198, coh-4, R05D3.12, K12H6.4, che-1, exc-7, mdf-2, grl-26, F15G9.1, doxa-1, Y48G10A.6, dkc-1, srg-14, Y41E3.461,
map-1, srsx-26, pinn-1, glt-7, Y37E11AL.5, clec-87, taf-1, pqn-92, ZK849.1, sft-4, gtnt-2, F57G9.3, srbc-13, pbs-6, cest-33, cdc-37, fbxc-23, apm-1, hut-1, nas-36, ZC518.4, ift-81, C13C4.6, fbxb-68, obr-3
